neurodevelopmental disorder with short stature, prominent forehead, and feeding difficulties
Rattus norvegicus, Rat Genome Database disease ontology annotations

An diphthamide deficiency syndrome characterized by distinct craniofacial features, multisystem dysfunction, profound neurodevelopmental delays, and neonatal death that has material basis in homozygous or compound heterozygous mutation in the DPH5 gene on chromosome 1p21.2.

Identifier: DOID:0070479
Synonyms: DPH5-RELATED DIPHTHAMIDE-DEFICIENCY SYNDROME; NEDSFF
Parent terms: is a diphthamide deficiency syndrome; is a Neurodevelopmental Disorders
Evidence codes: ISO sequence orthology

Genes annotated directly (1):
- Dph5 (diphthamide biosynthesis 5): ISO from OMIM; ISO from ClinVar PMID:25741868
